PMC8742931-12890 2022 1824 MOESM1 ESM.xlsx-Sheet1-AKNA AKNA
Homo sapiens, Enrichr library Rummagene transcription factors

Study: PMC8742931
Set type: gene sets mined from supplementary tables of open-access papers
Resource: https://rummagene.com/

Genes (23):
ADAMTS12 BIRC5 CFHR3 CFHR4 CSF1 CSF3R FCGR1A FCGR1BP GABARAP IDO2 IGSF6 IL2RB IL33 ILF2 ISM2 LMNB1 MC5R PQBP1 PRC1 S100A8 ST8SIA4 TREM1 ZCCHC2
